Organism: Homo sapiens
Source: DisGeNET, all sources
Class: Mental or Behavioral Dysfunction

Score below 0.1, mostly text-mined (16):
- OPRM1 (opioid receptor mu 1)
- HCRT (hypocretin neuropeptide precursor)
- PPARG (peroxisome proliferator activated receptor gamma)
- OR2AG1 (olfactory receptor family 2 subfamily AG member 1)
- CAV1 (caveolin 1)
- OPRK1 (opioid receptor kappa 1)
- PENK (proenkephalin)
- MAPK3 (mitogen-activated protein kinase 3)
- RAF1 (Raf-1 proto-oncogene, serine/threonine kinase)
- RNASE3 (ribonuclease A family member 3)
- CCL2 (C-C motif chemokine ligand 2)
- TRPV1 (transient receptor potential cation channel subfamily V member 1)
- MTMR11 (myotubularin related protein 11)
- PANX1 (pannexin 1)
- LUC7L3 (LUC7 like 3 pre-mRNA splicing factor)
- WNT5B (Wnt family member 5B)

Disease: Opioid withdrawal
UMLS: C0029104
